Transcription factor: ZNF594 (zinc finger protein 594)
Species: Homo sapiens
Database: DoRothEA, low-confidence levels D and E
Confidence scale: A (highest, curated) to E (lowest, predicted from motifs or co-expression)

Confidence E, positive mode of regulation (203):
ZFP62, ZNF345, TRIM68, ZNF439, MBLAC2, SUPT20H, ZBED8L, ZNF311, ZFP69, ZNF260, KIAA0753, ZNF175, MTNAP1, ZNF540, EPM2AIP1, OSGEPL1, ZNF549, ZNF572, ZNF606, ZNF776, COX20, KCTD7, ZNF641, ZBED8, ZNF585A,
BBS10, SENP8, ZNF135, WDR5B, PGBD2, HOMEZ, TMEM260, TEX22, SLF2, ZNF320, SRRM5, ZNF501, RBM12B, ZNF626, EIF2D, MLH3, TRMT13, FBXO22, DBF4B, ZNF550, ZBTB26, AASDH, METTL6, ZNF891, ZNF169,
ZNF879, ZNF491, PTCD2, MRPS14, HEATR6, NAPEPLD, ARL10, MTERF4, ZNF701, ZNF790, SCAI, WDCP, ZNF544, THEM4, CCDC142, ERI2, THAP6, PIP4K2B, ZNF785, PGBD4, JRKL, ZNF285, PTGR3, PIGV, ZNF599,
TMEM42, ZNF816, COA5, ZNF623, PPP1R3E, SPIN3, ZFP90, EXOSC3, SAXO2, KAT14, MTRFR, PWWP2A, EDRF1, FAM186A, HELQ, GIN1, C5orf63, ZNF425, TMEM218, JRK, ZNF19, ZNF302, DDX17, ZNF780A, TRMT10B,
ZNF780B, ZNF471, BBS1, NVL, ZNF585B, CXXC4, SETMAR, LRTOMT, ZNF844, RABL2A, ZNF518A, ZNF793, DPH5, ZNF132, ZNF214, VAMP1, EFCAB7, ZNF234, ZNF337, SETDB2, ZNF605, MRPL53, MPHOSPH8, DCAF17, TTC14,
ELP1, TFCP2, C12orf76, FPGT, C19orf44, KRABD4, ZNF248, ZNF69, ZNF546, LHX4, ANKAR, TEFM, MTERF1, HARS2, FAN1, ZNF691, ZNF70, CASP8AP2, RNPC3, ZNF417, HEMK2, ZNF470, C2orf68, GPALPP1, ZNF397,
ZNF75A, ZNF382, SPATA25, ZNF33B, ZNF133, ZFP14, OGG1, ZKSCAN7, DNAJC16, ZNF84, ZSCAN26, ZNF763, ZNF862, RBM45, RIC8B, C15orf40, DNAAF10, TCEANC2, ERCC4, CCDC66, RWDD3, IGIP, ZNF582, TRIM52, ZNF174,
NME6, ZSCAN30, IFT81, ZKSCAN3, ZNF41, ZRANB2, ZNF512, ZFP3, ZNF607, KRIT1, TCHP, ZNF181, TIGD7, ZNF226, RBM4B, COX11, MTO1, PCNX4, ATM, TDRD6, BRD8, ZNF112, HEXIM2, ZNF493, FAM218A,
C8orf44, DFFB, ZNF737
